Organism: Caenorhabditis elegans
Source: WormEnrichr library GO Biological Process GeneRIF
Set type: genes linked to the term through PubMed papers that mention both

Genes (9):
hid-1, let-502, mlc-4, pat-4, unc-112, unc-87, vps-22, vps-25, vps-36

Set: striated muscle contraction (GO:0006941)
